Organism: Homo sapiens
Source: ChEA3 tissue library, lymphatic
Content: genes co-expressed with the factor in samples of this tissue

Co-expressed genes (300):
SUMO1, POLR2K, HMGN3, SUMO2, NDUFA5, ATP6V1G1, DNAJC8, SCP2, PSMC6, PFDN4, UBE2V2, ZCRB1, ACTR10, ATP5F1C, RTRAF, NEDD8, TRMT112, ATP5PF, C1D, SMIM19, SAP18, PSMA4, SARNP, TMEM126B, MFF,
SOD1, GABARAPL2, KRCC1, CALM2, SPCS2, C11orf58, DYNLL1, SNRPG, PIN4, TBCA, HSBP1, PARK7, FKBP3, AK6, ATP5F1E, SPAG16, SRP9, UBL5, SNRPB2, SEPTIN7, H3-3A, UQCRB, NDUFB3, MRPL11, TTC1,
HPF1, LYRM1, SNRPE, ACP1, ACTR6, MRPL50, NDUFA6, VPS29, ADH5, FBXO4, MRPL16, COMMD3, LSM3, PPCS, ATP5MG, MRPS14, ANAPC13, TCEAL8, SUB1, THOC7, SUCLG1, SUPT4H1, PPA2, NDUFB2, ANAPC10,
SRP14, SYF2, MEA1, BLOC1S1, ZC3H15, BRK1, ATP5MC2, H2AJ, PRKAG1, CNBP, SEM1, ARLN, NDUFC1, SSBP1, BTF3, XRCC4, ATP5PB, CDC26, ATP5MJ, SF3B6, PHF5A, YEATS4, CHCHD1, ATP5PO, HIKESHI,
NDUFB5, ERH, OSTC, MORF4L1, LSM5, PSMD4, COX6C, TMEM230, COPZ1, ZCCHC10, ELOB, FRG1, NDUFA1, DUT, RPL36AL, TMCO1, SERF2, EMC2, POMP, DMAC1, RBX1, PEX2, COXFA4, ELOC, TPRKB,
PFDN1, PSMC1, ATP5PD, EEF1AKMT1, MDH1, SDHAF3, MOB4, NAA20, RWDD4, RWDD1, COX4I1, CBX3, PDHB, RBIS, SKP1, FUNDC2, SDHD, ZMAT2, GHITM, ENY2, RPS23, NUP35, CHMP5, IFT25, ARPC3,
SMARCE1, KGD4, LAMTOR3, SH3BGRL, DPY30, SNRPF, SCNM1, MTERF2, TMBIM4, NDUFAF4, COMMD8, MRPS18C, TIMM10, ITGB1BP1, MGMT, WBP4, DEMA1, NDUFS5, COX6A1, PEBP1, EID1, HNRNPH2, NDUFB10, IFT52, RPS24,
HINT1, RPA3, ANAPC16, POLR2J, NDUFB6, OCIAD1, MCEE, CMPK1, NDUFB8, RPL26L1, MICOS13, ATF1, MPC1, MRPS33, GTF2A2, RBM22, SVBP, GNG10, RPS27L, HAUS1, MRPL22, TMA7, CSRP2, SNRPD3, UQCR11,
RPS27A, SDHB, HNRNPF, MRFAP1L1, NDUFA2, NDUFA12, DENR, SPTSSA, HMGB1, H3-3B, NGDN, MRPL21, PCNP, CNIH1, HAT1, POLR2I, NDUFAB1, MRPL40, POLR3GL, ACTL6A, SUCLG2, TCEA1, LRRCC1, SELENOF, MRPL54,
COX5B, SS18L2, MRPS28, ESF1, MICOS10, TMEM14B, RSL24D1, PPIL3, SNAPIN, CHMP2A, HSD17B10, PDCD5, TIPRL, MRPL48, HMGB1P5, GTF2F2, DLD, MRPL51, SELENOH, PPIH, CWC27, NDUFB7, VMA22, UXT, PSENEN,
PET100, EDF1, SYPL1, STMP1, UQCRQ, MTERF3, EXOSC7, MRPL57, LTV1, ETFA, RNASEH2C, COX17, PFDN2, ATP6V1D, PPIG, ATP5ME, CTD-2510F5.6, PTGES3, NDUFS3, RPL7, TIMM8B, TRAPPC3, MRPL34, NDUFA13, PMPCB,
AZI2, NDUFS4, PSMC3, RNF146, NDUFC2, COX6B1, PPP2R3C, AKR1B1, DNAJC19, PSMG2, SNRNP25, LSM6, HIRIP3, PSMB6, THUMPD2, DNAJC15, TIMM17A, ATP6V0E1, CHCHD2, SDHAF4, DCTN3, RPL26, RBBP7, HNRNPR, ZNF428

Transcription factor: NFYB (nuclear transcription factor Y subunit beta)
